# skeletal myofibril assembly (GO:0014866)

Organism: Caenorhabditis elegans
Source: WormEnrichr library Coexpression Predicted GO Biological Process 2018
Set type: genes predicted for the term from their co-expression with genes already linked to it

Genes (172):
unc-53, acn-1, gck-3, smp-2, fut-8, gta-1, zip-9, nhl-1, mnr-1, tsp-14, mxl-3, mlc-1, F43B10.1, tpa-1, kcc-1, unc-44, mab-31, gsnl-1, sams-1, let-805, gon-1, myo-1, pcp-3, unc-112, myo-3,
erm-1, egl-8, F54D1.6, T04B8.5, vha-20, trak-1, act-3, egl-13, immt-1, let-756, atf-4, mup-2, pept-1, kin-2, nkb-3, nkb-1, adt-2, csq-1, asb-2, mig-6, cas-1, jph-1, vha-12, atgp-1, unc-43,
saeg-1, gpd-3, unc-54, mca-2, K02G10.5, unc-82, alp-1, let-2, nep-2, AC3.5, set-27, Y16B4A.2, cpna-1, mlt-7, set-30, hda-4, mbl-1, gas-1, hlh-30, ZC434.9, shn-1, tln-1, rig-6, soc-2, zipt-13,
F35H10.10, daf-12, vab-19, bli-3, tub-2, unc-96, acy-3, eps-8, unc-22, pat-12, eat-6, act-1, F11E6.8, C38H2.2, emb-9, twk-8, sma-5, dhcr-24, nhr-3, C14H10.3, got-1.2, gpd-2, unc-15, kcc-2, exc-7,
act-5, ctsa-2, tag-343, R07E3.1, dpyd-1, aqp-7, myrf-1, sdha-1, unc-83, mlk-1, gfi-1, egl-15, unc-52, pat-4, blmp-1, zfh-2, vha-5, ram-2, grh-1, mans-2, unc-68, aldo-1, egl-19, eef-1A.2, B0303.11,
tnt-3, vha-16, frm-3, ccch-1, uig-1, vab-10, eat-17, tax-6, egl-44, ceh-18, unc-27, meic-1, asd-2, hif-1, bar-1, sca-1, ZC190.4, alh-8, pat-2, par-1, dys-1, ctsa-3.1, haf-4, bcat-1, rab-1,
kin-29, tnt-2, fozi-1, lin-42, hlb-1, C18B2.5, nhx-8, mca-3, dlk-1, dpy-18, dyc-1, deb-1, snf-3, K02F3.2, mrp-1, nhx-2, sem-4, F26A10.2, tdo-2, lev-11, him-4, haf-9
